Structure: ABplaapp
Species: Caenorhabditis elegans
Database: WormBase anatomy annotations
Description: embryonic cell
Identifier: WBbt:0005896
Parent terms: is a embryonic cell

Genes expressed here (6):
- egl-18 (Putative transcription factor egl-18): WBPaper00004833
- elt-6 (Transcription factor elt-6): WBPaper00004833
- hcp-3 (Histone H3-like centromeric protein hcp-3): uncertain, WBPaper00005281
- hlh-2 (Helix-loop-helix protein hlh-2): WBPaper00002826
- pes-1 (Forkhead box protein pes-1): WBPaper00001926
- ten-1 (EGF-like domain-containing protein;Teneurin-1;Tox-GHH domain-containing protein): WBPaper00025239

Genes expressed here: WBPaper00040986 (22):
sdc-2, hsp-3, fkh-4, ZK185.1, tbx-11, die-1, attf-2, ref-1, mml-1, glp-1, isw-1, skr-8, mep-1, egl-27, F16B12.6, cnd-1, tlp-1, lin-13, lsy-27, aptf-4, hlh-26, B0310.2
